# negative regulation of protein localization to microtubule

Organism: Xenopus tropicalis
Source: Gene Ontology annotations
Aspect: biological process
Evidence codes: IBA biological aspect of ancestor

Any process that stops, prevents or reduces the frequency, rate or extent of protein localization to microtubule.

Genes annotated directly (3):
- abhd17c (abhydrolase domain containing 17C): involved in, IBA
- abhd17b (abhydrolase domain containing 17B): involved in, IBA
- abhd17a (abhydrolase domain containing 17A): involved in, IBA

Identifier: GO:1902817
Synonyms: down regulation of protein localisation to microtubule; down regulation of protein localization to microtubule; down-regulation of protein localisation to microtubule; down-regulation of protein localization to microtubule; downregulation of protein localisation to microtubule; downregulation of protein localization to microtubule
Parent terms: is a regulation of protein localization to microtubule; is a negative regulation of protein localization
Regulates: negatively regulates protein localization to microtubule
